Hormone Refractory Breast Cancer
Homo sapiens, Harmonizome dataset DisGeNET Gene-Disease Associations

Link: https://www.disgenet.org/browser/0/1/0/C4049259
Set type: disease
Association: gene-disease associations curated from genetic association studies
Measurement: genetic association by data aggregation from genome-wide association and other genetic association studies

Genes (14):
- BCL2 (BCL2 apoptosis regulator)
- CAV1 (caveolin 1)
- EDIL3 (EGF like and discoidin domains 3)
- ERBB2 (erb-b2 receptor tyrosine kinase 2)
- ESR1 (estrogen receptor 1)
- ESR2 (estrogen receptor 2)
- HHAT (hedgehog acyltransferase)
- HRG (histidine rich glycoprotein)
- IGF1R (insulin like growth factor 1 receptor)
- SLC38A2 (solute carrier family 38 member 2)
- SLC39A7 (solute carrier family 39 member 7)
- SNAI1 (snail family transcriptional repressor 1)
- TGM7 (transglutaminase 7)
- TMPO (thymopoietin)
